Organism: Homo sapiens
Source: Human Reference Atlas ASCT+B tables
Organ: pancreas

Gene markers (1):
Keratin 19

Cell type: Low columnar cell, pancreas
Located in: Hepatopancreatic ampulla; Intercalated duct
